Benincasa hispida: curated Gene Ontology annotations
Source: UniProt-GOA
Evidence codes: IDA direct assay

defense response to fungus (biological process, GO:0050832)
- P83960 (Alpha-benincasin): involved in, IDA PMID:12576080

negative regulation of translation (biological process, GO:0017148)
- P83961 (Beta-benincasin): involved in, IDA PMID:12576080
- P83960: involved in, IDA PMID:12576080

xenobiotic metabolic process (biological process, GO:0006805)
- P83960: involved in, IDA PMID:12576080
